Organism: Canis lupus familiaris
Source: Gene Ontology annotations
Aspect: biological process
Evidence codes: IBA biological aspect of ancestor; IEA electronic annotation

Genes annotated directly (1):
- ST6GALNAC1 (ST6 N-acetylgalactosaminide alpha-2,6-sialyltransferase 1): involved in, IBA; IEA

Genes annotated directly: involved in, IEA (5):
- CARD9 (caspase recruitment domain family member 9)
- NAPEPLD (N-acyl phosphatidylethanolamine phospholipase D)
- CX3CR1 (C-X3-C motif chemokine receptor 1)
- LRRC19 (leucine rich repeat containing 19)
- NLRP6 (NLR family pyrin domain containing 6)

GO term: host-mediated modulation of intestinal microbiota composition
The biological process involved in maintaining the steady-state number of cells within a population of free-living cells such as the bacteria in the gut.
Identifier: GO:0048874
Synonyms: host-mediated regulation of intestinal microbiota composition
Parent terms: is a homeostasis of number of cells; is a host-mediated perturbation of symbiont process
